Relations of Saccharomyces cerevisiae TOP3 in curated interaction databases, through Pathway Commons

TOP3 interacts with ATE1 (BioGRID) [PMID 16488395]; DNA2 (IntAct/BioGRID) [PMID 20811460]; MSH6 (IntAct/BioGRID) [PMID 11805826, 16429126]; NAB2 (BioGRID) [PMID 19840948]; RMI1 (IntAct/BioGRID) [PMID 15889139, 15899853, 17693398, 20811460, 24509834]; SSA2 (IntAct) [PMID 19536198].
TOP3 is in a complex with RMI1 (IntAct) [PMID 14681455, 20935631].